PMC11279058__F2
Homo sapiens, Harmonizome dataset PFOCR Pathway Figure Associations 2024

Mycoplasma hyopneumoniae generates immune evasion by modulating the host immune system (Pathway Figure Optical Character Recognition, )

Study: PMC11279058
Link: https://pfocr.wikipathways.org/figures/PMC11279058__F2.html
Set type: pathway
Association: protein-pathway associations extracted from figures in published literature
Measurement: association by literature curation

Genes (8):
- ATF6 (activating transcription factor 6)
- BAX (BCL2 associated X, apoptosis regulator)
- IL1B (interleukin 1 beta)
- TLR2 (toll like receptor 2)
- TLR4 (toll like receptor 4)
- TLR6 (toll like receptor 6)
- TNF (tumor necrosis factor)
- XBP1 (X-box binding protein 1)
